GO term: nuclear chromosome segregation
Species: Macaca mulatta
Database: Gene Ontology annotations
Description: The process in which genetic material, in the form of nuclear chromosomes, is organized into specific structures and then physically separated and apportioned to two or more sets. Nuclear chromosome segregation begins with the condensation of chromosomes, includes chromosome separation, and ends when chromosomes have completed movement to the spindle poles.
Identifier: GO:0098813
Parent terms: is a chromosome segregation
Child terms with annotated genes: sister chromatid segregation (128); meiotic chromosome segregation (49); spindle elongation (7); chromosome movement towards spindle pole (5); metaphase chromosome alignment (82)
Aspect: biological process
Evidence codes: IBA biological aspect of ancestor; IEA electronic annotation

Genes annotated directly (1):
- KLHDC8B (kelch domain containing 8B): involved in, IBA; IEA

Genes annotated directly: involved in, IEA (5):
TTK, PPP2R5D, ESPL1, WAPL, SKA1

Further genes annotated to more specific terms (178):
H3-3B, SPAG5, FARSA, CENPC, RAB24, SYCE3, CHMP4A, ZWINT, KNSTRN, KIF3B, UHRF1, MAJIN, PRICKLE1, BUB3, HORMAD2, ANKRD53, ARHGEF10, CHMP5, CHMP6, CHMP4C, TTN, ZNF207, SPATA22, PLK1, TERB1,
VPS4B, CHMP1B, SPC24, INO80, CCDC61, RAB11A, SUN1, SMC2, FBXO47, VPS4A, KPNB1, AURKB, TEX15, LOC716070, NCAPH2, DCTN2, RRS1, CENPF, SMC1A, KNL1, LSM14A, KIF23, C1H1orf146, TM9SF1, NUDC,
CDT1, CENPI, RHOA, LATS1, A0A1D5RJ78, PHF13, RANGRF, TERB2, WASHC5, CDC23, A0A1D5QK65, PIBF1, A0A5F8A6J7, MAP1S, BOD1, KANSL3, CCNB1, CENPA, CHEK2, MAPRE1, STAG1, CENPE, SGO1, MIS12, PSRC1,
RACGAP1, SPDL1, EML3, MSH5, MEIOC, NUSAP1, CHMP4B, GOLGA2, NCAPD2, SYCE1, TRAPPC12, TRIP13, CLASP2, INCENP, MAP9, AKAP8, SHOC1, KIF14, CDCA8, TPX2, NUP62, KIF18A, PRC1, KIF2B, CUL3,
SYCE1L, TEX12, SNTB2, MEI4, CEP57, CCDC66, SMC3, MISP, CEP192, CLASP1, WRAP73, M1AP, MZT1, TOP2A, NCAPG2, AKAP8L, NUF2, NSL1, CHMP2A, KIF4A, KIF22, EML4, MAD1L1, SPICE1, KATNB1,
MEIOB, NIPBL, KIF11, KANSL1, KIF4B, TOP2B, SKA3, KASH5, SKA2, RNF212, BAG6, RB1, SOX7, ABRAXAS2, TEX14, KNTC1, LOC703593, NDC80, CENPQ, BECN1, CEP57L1, KIF2C, CHMP7, SPC25, ZW10,
CHAMP1, H3Y1, PSMC3IP, RNF212B, AAAS, C7H14orf39, SMC4, STAG2, NCAPH, NCAPG, GEM, TEX11, CHMP2B, DIS3L2, CHMP3, HORMAD1, SIRT7, KIF18B, SGO2, NCAPD3, DDB1, PTTG1, TUBG2, KIFC1, IHO1,
KIF2A, SYCP1, ABRAXAS1
